mannose-ethanolamine phosphotransferase activity
Caenorhabditis elegans, Gene Ontology annotations

Catalysis of the transfer of ethanolamine phosphate to a mannose residue in the GPI lipid precursor.

Identifier: GO:0051377
Synonyms: addition of ethanolamine phosphate to mannose of GPI precursor; EtN-P transferase activity
Parent terms: is a phosphotransferase activity, for other substituted phosphate groups
Aspect: molecular function
Evidence codes: IBA biological aspect of ancestor; IEA electronic annotation

Genes annotated directly (3):
- pigo-1 (GPI ethanolamine phosphate transferase 3): enables, IEA; IBA
- pigg-1 (GPI ethanolamine phosphate transferase 2;GPI ethanolamine phosphate transferase 2 C-terminal domain-containing protein): enables, IEA; IBA
- pign-1 (GPI ethanolamine phosphate transferase 1): enables, IEA; IBA
